Organism: Danio rerio
Source: Gene Ontology annotations
Aspect: biological process
Evidence codes: IEA electronic annotation; IMP mutant phenotype

Genes annotated directly (4):
- cd28 (CD28 molecule): involved in, IEA
- si:dkey-1h24.6 (si:dkey-1h24.6): involved in, IEA
- foxp3a (forkhead box P3a): acts upstream of or within, IMP PMID:28365195
- si:ch211-67e16.3 (si:ch211-67e16.3): involved in, IEA

Further genes annotated to more specific terms (3):
arg1, sh3rf1, zgc:153759

GO term: regulation of T cell proliferation
Any process that modulates the frequency, rate or extent of T cell proliferation.
Identifier: GO:0042129
Synonyms: regulation of T lymphocyte proliferation; regulation of T-cell proliferation; regulation of T-lymphocyte proliferation
Parent terms: is a regulation of lymphocyte proliferation; is a regulation of T cell activation
Regulates: regulates T cell proliferation
Child terms with annotated genes: negative regulation of T cell proliferation (2); regulation of alpha-beta T cell proliferation (2)
